# N-acetylneuraminate catabolic process (GO:0019262)

Organism: Homo sapiens
Source: miEAA, GO Annotations indirect mature

microRNAs (93):
hsa-miR-519a-3p, hsa-miR-433-5p, hsa-miR-526b-3p, hsa-miR-519d-3p, hsa-miR-1260a, hsa-miR-6727-3p, hsa-miR-34a-5p, hsa-miR-374a-5p, hsa-miR-106b-5p, hsa-miR-92a-3p, hsa-miR-4786-5p, hsa-miR-3652, hsa-miR-1976, hsa-miR-548ah-5p, hsa-miR-939-5p, hsa-miR-1224-3p, hsa-miR-4466, hsa-miR-4722-3p, hsa-miR-139-3p, hsa-miR-26b-5p, hsa-miR-548s, hsa-miR-106a-5p, hsa-miR-4691-3p, hsa-miR-122-5p, hsa-miR-4308,
hsa-miR-6793-3p, hsa-miR-6856-3p, hsa-miR-4659b-3p, hsa-miR-3135b, hsa-miR-3190-5p, hsa-miR-504-3p, hsa-miR-4659a-3p, hsa-miR-6849-5p, hsa-miR-6763-5p, hsa-miR-124-3p, hsa-miR-519b-3p, hsa-miR-3680-5p, hsa-miR-17-5p, hsa-miR-6747-3p, hsa-miR-3681-5p, hsa-miR-1206, hsa-miR-3157-5p, hsa-miR-3922-5p, hsa-miR-4284, hsa-miR-6857-5p, hsa-miR-2276-3p, hsa-miR-4638-5p, hsa-miR-6771-3p, hsa-miR-4796-3p, hsa-miR-1261,
hsa-miR-519c-3p, hsa-miR-376b-5p, hsa-miR-5698, hsa-miR-142-5p, hsa-miR-4690-3p, hsa-miR-450a-2-3p, hsa-miR-6736-3p, hsa-miR-3175, hsa-miR-6499-3p, hsa-miR-2110, hsa-miR-4729, hsa-miR-4279, hsa-miR-4430, hsa-miR-30b-5p, hsa-miR-3150a-3p, hsa-miR-1304-3p, hsa-miR-6778-3p, hsa-miR-93-5p, hsa-miR-6875-3p, hsa-miR-20b-5p, hsa-miR-6849-3p, hsa-miR-7113-3p, hsa-miR-2355-5p, hsa-miR-5590-3p, hsa-miR-4254,
hsa-miR-7844-5p, hsa-miR-1-3p, hsa-miR-143-5p, hsa-miR-376c-5p, hsa-miR-6825-5p, hsa-miR-6741-3p, hsa-miR-3609, hsa-miR-6810-5p, hsa-miR-20a-5p, hsa-miR-1260b, hsa-miR-3926, hsa-miR-5685, hsa-miR-483-3p, hsa-miR-4267, hsa-miR-675-5p, hsa-miR-1343-5p, hsa-miR-6790-3p, hsa-miR-6890-3p
